Organism: Homo sapiens
Source: miEAA, miRPathDB GO Biological process mature

microRNAs (7):
hsa-miR-200b-3p, hsa-miR-708-5p, hsa-miR-630, hsa-miR-27a-5p, hsa-miR-429, hsa-miR-206, hsa-miR-200c-3p

microRNA set: regulation of osteoblast proliferation
